rescue of stalled mitochondrial ribosome
Rattus norvegicus, Gene Ontology annotations

A process of mitochondrial translational elongation that takes place when a mitochondrial ribosome has stalled during translation, and results in freeing the ribosome from the stalled translation complex.

Identifier: GO:7770016
Parent terms: is a mitochondrial translational elongation; is a rescue of stalled cytosolic ribosome
Aspect: biological process
Evidence codes: IEA electronic annotation; ISO sequence orthology

Genes annotated directly (3):
- Mrpl58 (mitochondrial ribosomal protein L58): involved in, ISO
- Mtres1 (mitochondrial transcription rescue factor 1): involved in, IEA; ISO
- Mtrfr (mitochondrial translation release factor in rescue): involved in, ISO
